# mammillothalamic axonal tract development

Organism: Sus scrofa
Source: Gene Ontology annotations
Aspect: biological process
Evidence codes: IEA electronic annotation

The progression of the mammillothalamic axonal tract, from its formation to the mature structure. The mammillothalamic tract is the collection of axons that connects the two major subdivisions of the diencephalon (hypothalamus and thalamus) and closes the diencephalic circuit.

Genes annotated directly (1):
- FOXB1 (forkhead box B1): involved in, IEA

Identifier: GO:0061374
Parent terms: is a animal gross anatomical part developmental process; part of mammillary axonal complex development
